# SMAP1

Organism: Homo sapiens
Source: miEAA, NPInter mature

microRNAs (48):
hsa-miR-3198, hsa-miR-25-3p, hsa-miR-135a-3p, hsa-miR-30a-3p, hsa-miR-548d-3p, hsa-miR-1323, hsa-miR-3162-5p, hsa-miR-601, hsa-miR-4307, hsa-miR-1289, hsa-miR-1299, hsa-miR-376b-3p, hsa-miR-1193, hsa-miR-150-3p, hsa-miR-4275, hsa-miR-30e-3p, hsa-miR-30c-1-3p, hsa-miR-376a-3p, hsa-miR-7-2-3p, hsa-miR-1244, hsa-miR-3163, hsa-miR-659-3p, hsa-miR-543, hsa-miR-568, hsa-miR-544a,
hsa-miR-371a-3p, hsa-miR-411-3p, hsa-miR-511-5p, hsa-miR-3143, hsa-miR-4294, hsa-miR-518c-3p, hsa-miR-297, hsa-miR-2276-3p, hsa-miR-767-3p, hsa-miR-593-3p, hsa-miR-579-3p, hsa-miR-2116-3p, hsa-miR-4309, hsa-miR-148a-3p, hsa-miR-431-3p, hsa-miR-7-1-3p, hsa-miR-30d-3p, hsa-miR-135b-3p, hsa-miR-567, hsa-miR-2117, hsa-miR-432-3p, hsa-miR-20a-3p, hsa-miR-30b-3p
